Organism: Mus musculus
Source: miEAA, GO Annotations indirect mature

microRNAs (1):
mmu-miR-202-3p

microRNA set: positive regulation of glycoprotein biosynthetic process involved in immunological synapse formation (GO:2000526)
